# autosomal recessive limb-girdle muscular dystrophy type 2Y

Organism: Rattus norvegicus
Source: Rat Genome Database disease ontology annotations
Evidence codes: ISO sequence orthology

An autosomal recessive limb-girdle muscular dystrophy that has material basis in homozygous mutation in the TOR1AIP1 gene on chromosome 1q24.

Genes annotated directly (1):
- Tor1aip1 (torsin 1A interacting protein 1): ISO from OMIM; ISO from ClinVar PMID:16199547

Identifier: DOID:0110289
Synonyms: autosomal recessive muscular dystrophy due to LAP1B deficiency; autosomal recessive muscular dystrophy due to Torsin-1A-interacting protein 1 deficiency; autosomal recessive myopathy with rigid spine and distal joint contractures; LGMD2Y; limb-girdle muscular dystrophy type 2Y; MRRSDC
Parent terms: is a autosomal recessive limb-girdle muscular dystrophy
